GO term: acetylcholine receptor signaling pathway
Species: Sus scrofa
Database: Gene Ontology annotations
Description: The series of molecular signals generated as a consequence of an acetylcholine receptor binding to one of its physiological ligands.
Identifier: GO:0095500
Synonyms: acetylcholine receptor signalling pathway
Parent terms: is a postsynaptic signal transduction; part of cellular response to acetylcholine
Child terms with annotated genes: G protein-coupled acetylcholine receptor signaling pathway (11)
Aspect: biological process
Evidence codes: IBA biological aspect of ancestor; IEA electronic annotation

Genes annotated directly: involved in, IBA; IEA (6):
CHRNA2 CHRNA3 CHRNA4 CHRNA5 CHRNB2 CHRNB3

Genes annotated directly: involved in, IBA (12):
- LY6H (lymphocyte antigen 6 family member H)
- LYPD2
- CHRNG (cholinergic receptor nicotinic gamma subunit)
- CHRNA1 (cholinergic receptor nicotinic alpha 1 subunit)
- LYPD1 (LY6/PLAUR domain containing 1)
- A0A5G2R6Q7
- CHRNA6 (cholinergic receptor nicotinic alpha 6 subunit)
- PSCA (prostate stem cell antigen)
- CHRND (cholinergic receptor nicotinic delta subunit)
- CHRNB1 (cholinergic receptor nicotinic beta 1 subunit)
- LOC100512810 (acetylcholine receptor subunit epsilon)
- LYNX1 (Ly6/neurotoxin 1)

Genes annotated directly: involved in, IEA (4):
- CHRM3 (cholinergic receptor muscarinic 3)
- CHRNA10 (cholinergic receptor nicotinic alpha 10 subunit)
- CHRNA7 (cholinergic receptor nicotinic alpha 7 subunit)
- CHRNA9 (cholinergic receptor nicotinic alpha 9 subunit)

Further genes annotated to more specific terms (10):
- CHRM2 (cholinergic receptor muscarinic 2)
- CHRM4 (cholinergic receptor muscarinic 4)
- CHRM1 (cholinergic receptor muscarinic 1)
- OPRM1 (opioid receptor mu 1)
- GNAQ (G protein subunit alpha q)
- HRH3 (histamine receptor H3)
- ITPR1 (inositol 1,4,5-trisphosphate receptor type 1)
- CHRM5 (cholinergic receptor muscarinic 5)
- GNA11 (G protein subunit alpha 11)
- RGS10 (regulator of G protein signaling 10)
